GO term: positive regulation of peptidyl-serine phosphorylation
Species: Xenopus tropicalis
Database: Gene Ontology annotations
Description: Any process that activates or increases the frequency, rate or extent of the phosphorylation of peptidyl-serine.
Identifier: GO:0033138
Parent terms: is a positive regulation of protein phosphorylation; is a regulation of peptidyl-serine phosphorylation
Regulates: positively regulates peptidyl-serine phosphorylation
Aspect: biological process
Evidence codes: ISS sequence or structural similarity

Genes annotated directly (1):
- mad2l2 (mitotic arrest deficient 2 like 2): acts upstream of or within, ISS
